Disease: hydrophthalmos
Species: Rattus norvegicus
Database: Alliance of Genome Resources disease annotations
Description: A primary congenital glaucoma characterized by early onset glaucoma in one or both eyes with elevated intraocular pressure and increased corneal diameter and has symptom early vision loss, increased corneal diameter, and increased corneal thickness. Hydrophthalmus is caused by congenital defects of the trabecular meshwork and anterior chamber angle that block aqueous outflow and raises intraocular pressure, leading to optic nerve atrophy and early vision loss.
Identifier: DOID:11212
Parent terms: is a primary congenital glaucoma; is a open-angle glaucoma; is a Infant, Newborn, Diseases; is a Eye Abnormalities
Child terms with annotated genes: buphthalmos (4)
Evidence codes: IEA electronic annotation

Associated genes (1):
- Cyp1b1 (cytochrome P450, family 1, subfamily b, polypeptide 1): implicated via orthology, IEA based on CYP1B1 (Hsa)

Further genes annotated to more specific terms (3):
- Foxc1 (forkhead box C1)
- Lrp2 (LDL receptor related protein 2)
- Tyr (tyrosinase)
